Organism: Caenorhabditis elegans
Source: WormBase anatomy annotations

Genes expressed here: WBPaper00050266 (4):
unc-25, unc-46, unc-47, snf-11

Structure: EF2
Identifier: WBbt:0007839
Parent terms: is a EF neuron
